Cervus elaphus: curated Gene Ontology annotations
Source: UniProt-GOA
Evidence codes: EXP inferred from experiment; IDA direct assay; ISS sequence or structural similarity; NAS non-traceable author statement

NADH dehydrogenase (ubiquinone) activity (molecular function, GO:0008137)
- MT-ND4L (NADH-ubiquinone oxidoreductase chain 4L): enables, ISS

cholesterol binding (molecular function, GO:0015485)
- APOD (Apolipoprotein D): enables, ISS

copper ion binding (molecular function, GO:0005507)
- PRNP (Major prion protein): enables, ISS

cytokine activity (molecular function, GO:0005125)
- CSF2 (Granulocyte-macrophage colony-stimulating factor): enables, ISS

integrin binding (molecular function, GO:0005178)
- IL1B (Interleukin-1 beta): enables, ISS

interleukin-10 receptor binding (molecular function, GO:0005141)
- IL10 (Interleukin-10): enables, NAS PMID:7579578

iron ion transmembrane transporter activity (molecular function, GO:0005381)
- SLC11A1 (Natural resistance-associated macrophage protein 1): enables, ISS

long-chain fatty acid binding (molecular function, GO:0036041)
- FABP4 (Fatty acid-binding protein, adipocyte): enables, ISS

long-chain fatty acid transmembrane transporter activity (molecular function, GO:0005324)
- FABP4: enables, ISS

magnesium ion transmembrane transporter activity (molecular function, GO:0015095)
- SLC11A1: enables, ISS

manganese ion transmembrane transporter activity (molecular function, GO:0005384)
- SLC11A1: enables, ISS

metal cation:proton antiporter activity (molecular function, GO:0051139)
- SLC11A1: enables, ISS

nitrite reductase activity (molecular function, GO:0098809)
- MB (Myoglobin): enables, ISS

oxygen carrier activity (molecular function, GO:0005344)
- MB: enables, ISS

peroxidase activity (molecular function, GO:0004601)
- MB: enables, ISS

prolactin receptor binding (molecular function, GO:0005148)
- PRL (Prolactin): enables, ISS

superoxide dismutase activity (molecular function, GO:0004784)
- SOD1 (Superoxide dismutase [Cu-Zn]): enables, ISS

zinc:proton antiporter activity (molecular function, GO:0140826)
- SLC11A1: enables, ISS

Golgi apparatus (cellular component, GO:0005794)
- PRNP: located in, ISS

cytoplasm (cellular component, GO:0005737)
- SOD1: located in, ISS
- FABP4: located in, ISS
- ANXA2 (Annexin A2): located in, ISS

cytosolic ribosome (cellular component, GO:0022626)
- APOD: located in, ISS

dendrite (cellular component, GO:0030425)
- APOD: located in, ISS

endosome (cellular component, GO:0005768)
- ANXA2: located in, ISS

extracellular region (cellular component, GO:0005576)
- IL12A (Interleukin-12 subunit alpha): located in, EXP PMID:10376218
- IL10: located in, ISS; located in, NAS PMID:7579578
- IFNG (Interferon gamma): located in, ISS
- IL1B: located in, ISS
- gh (Somatotropin): located in, ISS
- GH1 (Somatotropin): located in, ISS
- APOD: located in, ISS
- CSF2: located in, ISS

late endosome membrane (cellular component, GO:0031902)
- SLC11A1: located in, ISS

lysosomal membrane (cellular component, GO:0005765)
- SLC11A1: located in, ISS

lysosome (cellular component, GO:0005764)
- IL1B: located in, ISS

membrane raft (cellular component, GO:0045121)
- PRNP: colocalizes with, ISS

mitochondrial inner membrane (cellular component, GO:0005743)
- MT-ND4L: located in, ISS
- MT-CYB (Cytochrome b): located in, ISS

neuronal cell body (cellular component, GO:0043025)
- APOD: located in, ISS

nucleus (cellular component, GO:0005634)
- SOD1: located in, ISS
- FABP4: located in, ISS

perinuclear region of cytoplasm (cellular component, GO:0048471)
- APOD: located in, ISS

plasma membrane (cellular component, GO:0005886)
- MC1R (Melanocyte-stimulating hormone receptor): located in, ISS
- PRNP: located in, ISS

respiratory chain complex I (cellular component, GO:0045271)
- MT-ND4L: part of, ISS

sarcoplasm (cellular component, GO:0016528)
- MB: located in, ISS

T-helper cell differentiation (biological process, GO:0042093)
- IL12B (Interleukin-12 subunit beta): involved in, ISS

glucose metabolic process (biological process, GO:0006006)
- APOD: involved in, ISS

insulin secretion (biological process, GO:0030073)
- gh: involved in, ISS
- GH1: involved in, ISS

interleukin-10-mediated signaling pathway (biological process, GO:0140105)
- IL10: involved in, ISS

iron ion transport (biological process, GO:0006826)
- SLC11A1: involved in, ISS

lipid metabolic process (biological process, GO:0006629)
- APOD: involved in, ISS

long-chain fatty acid transport (biological process, GO:0015909)
- FABP4: involved in, ISS

manganese ion transport (biological process, GO:0006828)
- SLC11A1: involved in, ISS

natural killer cell activation (biological process, GO:0030101)
- IL12B: involved in, ISS

necroptotic signaling pathway (biological process, GO:0097527)
- TNF (Tumor necrosis factor): involved in, ISS

negative regulation of B cell proliferation (biological process, GO:0030889)
- IL10: involved in, ISS

negative regulation of ERK1 and ERK2 cascade (biological process, GO:0070373)
- SPRY1 (Protein sprouty homolog 1): involved in, ISS

negative regulation of T cell migration (biological process, GO:2000405)
- APOD: involved in, ISS

negative regulation of apoptotic process (biological process, GO:0043066)
- PRL: involved in, ISS

negative regulation of cytokine production involved in immune response (biological process, GO:0002719)
- IL10: involved in, ISS

negative regulation of cytokine production involved in inflammatory response (biological process, GO:1900016)
- APOD: involved in, ISS

negative regulation of epithelial to mesenchymal transition (biological process, GO:0010719)
- SPRY1: involved in, ISS

negative regulation of focal adhesion assembly (biological process, GO:0051895)
- APOD: involved in, ISS

negative regulation of inflammatory response (biological process, GO:0050728)
- IL10: involved in, ISS

negative regulation of interleukin-6 production (biological process, GO:0032715)
- IL10: involved in, ISS

negative regulation of lens fiber cell differentiation (biological process, GO:1902747)
- SPRY1: involved in, ISS

negative regulation of lipoprotein lipid oxidation (biological process, GO:0060588)
- APOD: involved in, ISS

negative regulation of membrane protein ectodomain proteolysis (biological process, GO:0051045)
- IL10: involved in, ISS

negative regulation of monocyte chemotactic protein-1 production (biological process, GO:0071638)
- APOD: involved in, ISS

negative regulation of platelet-derived growth factor receptor signaling pathway (biological process, GO:0010642)
- APOD: involved in, ISS

negative regulation of protein import into nucleus (biological process, GO:0042308)
- APOD: involved in, ISS

negative regulation of smooth muscle cell proliferation (biological process, GO:0048662)
- APOD: involved in, ISS

negative regulation of smooth muscle cell-matrix adhesion (biological process, GO:2000098)
- APOD: involved in, ISS

negative regulation of transforming growth factor beta receptor signaling pathway (biological process, GO:0030512)
- SPRY1: involved in, ISS

neutrophil mediated immunity (biological process, GO:0002446)
- SLC11A1: involved in, ISS

peptide hormone secretion (biological process, GO:0030072)
- PRL: involved in, ISS (occurs in mammary gland fat; happens during lactation)

peripheral nervous system axon regeneration (biological process, GO:0014012)
- APOD: involved in, ISS

positive regulation of B cell apoptotic process (biological process, GO:0002904)
- IL10: involved in, ISS

positive regulation of T-helper 1 cell cytokine production (biological process, GO:2000556)
- IL1B: involved in, ISS

positive regulation of activated T cell proliferation (biological process, GO:0042104)
- IL12B: involved in, ISS

positive regulation of apoptotic process (biological process, GO:0043065)
- TNF: involved in, ISS

positive regulation of autophagy (biological process, GO:0010508)
- IFNG: involved in, ISS

positive regulation of cytokine production (biological process, GO:0001819)
- IL10: involved in, ISS

positive regulation of fatty acid biosynthetic process (biological process, GO:0045723)
- PRL: involved in, ISS (occurs in mammary gland; happens during lactation)

positive regulation of gene expression (biological process, GO:0010628)
- PRL: involved in, ISS (occurs in mammary gland; happens during lactation)

positive regulation of macroautophagy (biological process, GO:0016239)
- IL4 (Interleukin-4): involved in, ISS

positive regulation of osteoclast proliferation (biological process, GO:0090290)
- Q7YRI2 (Parathyroid hormone-related protein): involved in, IDA PMID:11874237

positive regulation of transcription by RNA polymerase II (biological process, GO:0045944)
- IL10: involved in, ISS

positive regulation of type II interferon production (biological process, GO:0032729)
- IL1B: involved in, ISS

reactive oxygen species metabolic process (biological process, GO:0072593)
- SOD1: involved in, ISS

removal of superoxide radicals (biological process, GO:0019430)
- MB: involved in, ISS

response to axon injury (biological process, GO:0048678)
- APOD: involved in, ISS

response to glucocorticoid (biological process, GO:0051384)
- IL10: involved in, ISS

response to molecule of bacterial origin (biological process, GO:0002237)
- IL10: involved in, ISS

response to reactive oxygen species (biological process, GO:0000302)
- APOD: involved in, ISS

tissue regeneration (biological process, GO:0042246)
- APOD: involved in, ISS

vascular endothelial growth factor production (biological process, GO:0010573)
- IL1B: involved in, ISS
- TNF: involved in, ISS
